Organism: Mus musculus
Source: miEAA, miRWalk GO mature

microRNAs (1):
- mmu-miR-124-3p

microRNA set: GO0005746 mitochondrial respiratory chain
